Organism: Candida albicans SC5314
Source: Gene Ontology annotations
Aspect: molecular function
Evidence codes: IMP mutant phenotype

Genes annotated directly (1):
- DNF1: contributes to, IMP PMID:36214556

GO term: sphingolipid floppase activity
Catalysis of the movement of a sphingolipid from the cytosolic to the exoplasmic leaflet of a membrane, using energy from the hydrolysis of ATP.
Identifier: GO:0046623
Synonyms: sphingolipid flippase activity; sphingolipid floppase activity (cytosolic to exoplasmic leaflet)
Parent terms: is a sphingolipid intramembrane carrier activity; is a floppase activity
